Disease: Puerperal Disorders
Species: Homo sapiens
Database: Rat Genome Database disease ontology annotations
Description: Disorders or diseases associated with PUERPERIUM, the six-to-eight-week period immediately after PARTURITION in humans.
Identifier: DOID:9001791
Synonyms: Puerperal Disorder
Parent terms: is a Pregnancy Complications
Child terms with annotated genes: mastitis (5); Lactation Disorders (1); postpartum depression (3)
Evidence codes: EXP inferred from experiment

Genes annotated directly (1):
- PRL (prolactin): EXP from CTD PMID:18926768

Further genes annotated to more specific terms (8):
- C3 (complement C3)
- CCL4 (C-C motif chemokine ligand 4)
- CXCR2 (C-X-C motif chemokine receptor 2)
- GABRD (gamma-aminobutyric acid type A receptor subunit delta)
- IL10 (interleukin 10)
- TLR4 (toll like receptor 4)
- TLR9 (toll like receptor 9)
- TPH1 (tryptophan hydroxylase 1)
